Compound: XCT790
Species: Homo sapiens
Database: DSigDB
Evidence: PubChem bioassay activity

Targets (7):
- POLK (DNA polymerase kappa): Potency 6.7016 uM
- USP1 (ubiquitin specific peptidase 1): Potency 50.1187 uM
- EHMT2 (euchromatic histone lysine methyltransferase 2): Potency 8.4368 uM
- RGS4 (regulator of G protein signaling 4): Potency 18.8876 uM
- KAT2A (lysine acetyltransferase 2A): Potency 7.9433 uM; Potency 8.9125 uM
- PIN1 (peptidylprolyl cis/trans isomerase, NIMA-interacting 1): Potency 23.9341 uM
- CBX1 (chromobox 1): Potency 89.1251 uM
